TMEM270 (Homo sapiens): relations recorded in curated interaction databases

TMEM270 interacts with BAG3 (BioGRID) [PMID 23824909]; LDAF1 (BioGRID) [PMID 33961781].